# PMC7944129 F6

Organism: Homo sapiens
Source: Enrichr library PFOCR Pathways 2023
Set type: genes read from a pathway figure of a published paper
Resource: https://pfocr.wikipathways.org/

Genes (23):
CPB2, F10, DAP, C2, PC, A2M, C5, CS, LYN, C9, PCX, F12, CD9, FH, CR2, PLEK, OTP, FRY, TCN1, FLNB, C3, VWF, OMP

Study: PMC7944129
